Organism: Mus musculus
Source: Enrichr library MGI Mammalian Phenotype 2017
Set type: genes associated with a phenotype

Genes (22):
Anxa2, Arid1a, C8b, Cebpa, Cxcl12, Dkc1, Dusp16, Faap20, Gata1, Hprt1, Ifngr1, Jak2, Kcnn4, Matk, Mdm2, Nfe2, Pclaf, Rad50, Spp1, Spi1, Trp53, Vps13a

Gene set: MP:0001545 abnormal hematopoietic system physiology
